# median lingual swelling epithelium

Organism: Mus musculus
Source: Alliance of Genome Resources curated wild-type expression
Aspect: anatomical structure

Genes expressed here (6):
- Bmp2 (bone morphogenetic protein 2): (TS19, RNA in situ) PMID:10330496; (TS18, RNA in situ) PMID:10330496; 1 more
- Bmp4 (bone morphogenetic protein 4): (TS19, RNA in situ) PMID:10330496; (TS20, RNA in situ) PMID:10330496; 1 more
- Fgf8 (fibroblast growth factor 8): (TS18, RNA in situ) PMID:10330496; (TS20, RNA in situ) PMID:10330496; 1 more
- Pax9 (paired box 9): (TS20, immunohistochemistry) PMID:15454262
- Shh (sonic hedgehog signaling molecule): (TS19, RNA in situ) PMID:10330496; (TS20, RNA in situ) PMID:10330496; 1 more
- Tnfrsf19 (tumor necrosis factor receptor superfamily, member 19): (TS20, RNA in situ) PMID:12972005

Identifier: EMAPA:17188
Parent terms: is a lingual swelling epithelium; part of median lingual swelling
